Organism: Xenopus tropicalis
Source: Alliance of Genome Resources disease annotations
Evidence codes: IEA electronic annotation

Associated genes (1):
- lrp5 (LDL receptor related protein 5): implicated via orthology, IEA based on LRP5 (Hsa)

Disease: Worth syndrome
A hyperostosis that has material basis in a mutation in the LRP5 gene which results in increased bone density and bony structures located in palate.
Identifier: DOID:0080037
Synonyms: autosomal dominant endosteal hyperostosis; autosomal dominant osteosclerosis; autosomal dominant osteosclerosis, Worth type; autosomal dominant osteosclerosis, Worth type with torus palatinus; benign form of Worth hyperostosis corticalis generalisata with torus platinus; benign hyperostosis corticalis generalisata
Parent terms: is a autosomal dominant disease; is a osteopetrosis; is a hyperostosis; is a syndrome; is a osteosclerosis; is a Craniofacial Abnormalities
